GO term: mitochondrial L-ornithine transmembrane transport
Species: Caenorhabditis elegans
Database: Gene Ontology annotations
Description: The process in which L-ornithine is transported across a mitochondrial membrane, into or out of the mitochondrion.
Identifier: GO:1990575
Parent terms: is a L-ornithine transmembrane transport; is a mitochondrial transmembrane transport
Aspect: biological process
Evidence codes: IBA biological aspect of ancestor

Genes annotated directly (2):
- T10F2.2 (Mitochondrial ornithine transporter 1): involved in, IBA
- slc-25A29 (Mitochondrial carnitine/acylcarnitine carrier protein CACL): involved in, IBA
